microRNA set: mammary gland epithelial cell differentiation (GO:0060644)
Species: Homo sapiens
Database: miEAA, GO Annotations indirect mature

microRNAs (226):
hsa-let-7b-5p, hsa-let-7g-5p, hsa-miR-100-5p, hsa-miR-103a-3p, hsa-miR-105-5p, hsa-miR-10b-5p, hsa-miR-1178-5p, hsa-miR-1207-5p, hsa-miR-122-3p, hsa-miR-1233-5p, hsa-miR-124-3p, hsa-miR-125a-5p, hsa-miR-125b-5p, hsa-miR-126-3p, hsa-miR-126-5p, hsa-miR-1264, hsa-miR-1273h-5p, hsa-miR-129-5p, hsa-miR-1293, hsa-miR-1296-5p, hsa-miR-133b, hsa-miR-137-3p, hsa-miR-138-5p, hsa-miR-143-3p, hsa-miR-145-5p,
hsa-miR-146a-5p, hsa-miR-146b-3p, hsa-miR-146b-5p, hsa-miR-148a-5p, hsa-miR-149-3p, hsa-miR-149-5p, hsa-miR-151a-5p, hsa-miR-151b, hsa-miR-153-3p, hsa-miR-155-5p, hsa-miR-16-5p, hsa-miR-184, hsa-miR-185-3p, hsa-miR-185-5p, hsa-miR-188-5p, hsa-miR-18a-5p, hsa-miR-192-3p, hsa-miR-192-5p, hsa-miR-193a-3p, hsa-miR-193b-3p, hsa-miR-196b-5p, hsa-miR-1976, hsa-miR-199a-3p, hsa-miR-19a-3p, hsa-miR-200c-5p,
hsa-miR-203a-3p, hsa-miR-206, hsa-miR-21-5p, hsa-miR-2110, hsa-miR-22-3p, hsa-miR-221-3p, hsa-miR-26a-5p, hsa-miR-26b-5p, hsa-miR-27a-5p, hsa-miR-2861, hsa-miR-296-3p, hsa-miR-299-3p, hsa-miR-29a-3p, hsa-miR-29b-3p, hsa-miR-29c-3p, hsa-miR-302a-3p, hsa-miR-302b-3p, hsa-miR-302c-3p, hsa-miR-302d-3p, hsa-miR-30b-3p, hsa-miR-30c-1-3p, hsa-miR-30c-2-3p, hsa-miR-3120-5p, hsa-miR-3122, hsa-miR-3143,
hsa-miR-3184-3p, hsa-miR-3191-5p, hsa-miR-326, hsa-miR-330-5p, hsa-miR-335-5p, hsa-miR-339-5p, hsa-miR-340-5p, hsa-miR-34a-5p, hsa-miR-3614-3p, hsa-miR-363-5p, hsa-miR-3651, hsa-miR-365a-3p, hsa-miR-365b-3p, hsa-miR-3678-5p, hsa-miR-3680-3p, hsa-miR-3689a-3p, hsa-miR-3689b-3p, hsa-miR-3689c, hsa-miR-3691-3p, hsa-miR-372-3p, hsa-miR-374b-5p, hsa-miR-378a-3p, hsa-miR-378b, hsa-miR-378c, hsa-miR-378d,
hsa-miR-378e, hsa-miR-378f, hsa-miR-378h, hsa-miR-378i, hsa-miR-382-3p, hsa-miR-3913-5p, hsa-miR-3938, hsa-miR-409-3p, hsa-miR-422a, hsa-miR-423-3p, hsa-miR-425-3p, hsa-miR-4265, hsa-miR-4271, hsa-miR-4279, hsa-miR-4296, hsa-miR-4297, hsa-miR-4322, hsa-miR-4325, hsa-miR-4421, hsa-miR-4446-3p, hsa-miR-4477a, hsa-miR-448, hsa-miR-4480, hsa-miR-4483, hsa-miR-4492,
hsa-miR-4498, hsa-miR-4505, hsa-miR-450a-1-3p, hsa-miR-450b-5p, hsa-miR-4517, hsa-miR-451a, hsa-miR-4528, hsa-miR-4638-3p, hsa-miR-4648, hsa-miR-4654, hsa-miR-4662a-5p, hsa-miR-4672, hsa-miR-4689, hsa-miR-4722-3p, hsa-miR-4725-3p, hsa-miR-4729, hsa-miR-4742-3p, hsa-miR-4753-5p, hsa-miR-4757-3p, hsa-miR-4763-3p, hsa-miR-4769-5p, hsa-miR-4795-3p, hsa-miR-491-5p, hsa-miR-494-3p, hsa-miR-495-3p,
hsa-miR-496, hsa-miR-499b-5p, hsa-miR-5001-5p, hsa-miR-5002-5p, hsa-miR-507, hsa-miR-5089-5p, hsa-miR-518c-5p, hsa-miR-542-3p, hsa-miR-542-5p, hsa-miR-543, hsa-miR-550a-3p, hsa-miR-557, hsa-miR-5581-5p, hsa-miR-5589-5p, hsa-miR-5688, hsa-miR-5689, hsa-miR-569, hsa-miR-5692a, hsa-miR-5697, hsa-miR-5699-3p, hsa-miR-5700, hsa-miR-5787, hsa-miR-6074, hsa-miR-612, hsa-miR-625-3p,
hsa-miR-637, hsa-miR-6503-3p, hsa-miR-6512-5p, hsa-miR-6513-5p, hsa-miR-654-3p, hsa-miR-656-3p, hsa-miR-6727-3p, hsa-miR-6731-5p, hsa-miR-6745, hsa-miR-6747-3p, hsa-miR-6756-5p, hsa-miR-6759-5p, hsa-miR-6760-5p, hsa-miR-6764-3p, hsa-miR-6766-5p, hsa-miR-6768-3p, hsa-miR-6768-5p, hsa-miR-6776-5p, hsa-miR-6778-5p, hsa-miR-6779-5p, hsa-miR-6780a-5p, hsa-miR-6780b-5p, hsa-miR-6781-5p, hsa-miR-6788-5p, hsa-miR-6796-5p,
hsa-miR-6817-3p, hsa-miR-6824-3p, hsa-miR-6866-3p, hsa-miR-6873-3p, hsa-miR-6877-5p, hsa-miR-6878-5p, hsa-miR-7-1-3p, hsa-miR-7-2-3p, hsa-miR-708-5p, hsa-miR-7110-3p, hsa-miR-744-5p, hsa-miR-760, hsa-miR-762, hsa-miR-7845-5p, hsa-miR-7977, hsa-miR-8085, hsa-miR-8485, hsa-miR-877-3p, hsa-miR-887-5p, hsa-miR-889-3p, hsa-miR-92a-2-5p, hsa-miR-92a-3p, hsa-miR-92b-5p, hsa-miR-93-3p, hsa-miR-96-3p,
hsa-miR-99a-5p
